Phomin
Homo sapiens, DSigDB

Evidence: PubChem bioassay activity

Targets (1):
- STK33 (serine/threonine kinase 33)
